# Ovarian Failure, Premature

Organism: Homo sapiens
Source: Harmonizome dataset HuGE Navigator Gene-Phenotype Associations
Set type: phenotype
Association: gene-phenotype associations by automated GWAS curation
Measurement: genetic association by text-mining

Genes (301):
EBF2, NANOS3, PGR, PTPN11, SHBG, CHRND, GDF7, LIPE, CYP1A2, MC3R, GHRHR, PCM1, ALDH1B1, BUB3, SMAD4, MSTN, HTR2C, TGFBR1, LHX8, POMC, AMH, HSD17B1, FTO, POLG, PRLR,
F2, CRHR1, CYP2A6, KISS1, UGT2B7, HSD17B3, PCSK9, FMO1, GSTA1, SMAD3, BMP10, OPRD1, DNAI7, DDC, CYP11A1, LIF, LHCGR, USP9X, IGFBP1, IGFBP6, ROCK1, GDF6, GDF10, MAOB, CHRNB4,
TACC1, FST, NFKB1, HSD3B2, NOS3, PLIN1, ADRB2, ACVR2B, AR, PTEN, INHBE, CITED4, IL6, GSTT1, CXCL12, SST, ARRB2, CYP2C19, NR0B2, IGF2R, DOT1L, IL1RN, SREBF2, POF1B, UCP3,
ADAMTS19, ABCC8, UCP2, SLC6A4, NEK4, INSRR, CYP17A1, FOXL2, GSTP1, NKX2-1, KISS1R, HSD17B4, ACVRL1, ADAMTS9, CD40LG, TPH1, TGFBR2, ZNF71, ECT2, AKR1C2, CHRNA7, IGF1R, STAR, GSTM1, BMPR2,
SMAD7, ESR1, NR3C1, SMAD6, DRD5, CHRNA1, BMP8B, HSD17B2, INHBB, SSTR3, DBH, HSD3B1, CCL5, GHRH, TNF, KRAS, GHR, ACVR1C, CBR3, SPAST, PCSK1, PTH1R, SMAD2, EME1, SLC6A3,
PENK, NEK2, TENT5A, OPRM1, TAF4B, BMP15, BMPR1A, FSHR, SIM1, EIF2B4, SSTR1, LEP, BDNF, BMPR1B, ACE, BMP7, CRHR2, CHRNA9, DRD3, FMO3, TGFB3, BMP4, IGF1, IGFALS, SERPINE1,
GALT, SLC12A7, CYP3A5, INSR, IGFBP5, GNRH1, GDF3, POU1F1, DACH2, GDF2, SULT1A1, LEFTY2, HTR2A, UGT1A1, EIF2B5, GDF11, COMT, CGA, CHRNA6, BMP2, TH, DIAPH2, MCHR1, CDK12, ANOS1,
DOK5, CHRNA5, NBN, FMN2, MFHAS1, MAOA, AKT1, GNRHR, GPR3, INHA, HTR5A, MSH5, LEPROTL1, CYP1A1, PRL, CHRNA3, F5, AGT, CEP70, IGFBP3, ACVR2A, FGFR1OP2, AFF2, BCAT1, INHBC,
PDYN, IGF2, LDLR, PPIF, NPY, BMP3, AMHR2, SSTR4, FOXO3, INHBA, NODAL, ACVR1B, EML1, SLC2A12, CYP2B6, BBS9, SPO11, BMP6, GNB3, CNR1, CHRNB1, HTR1A, ACSL6, SMAD5, FSHB,
CYP19A1, GH1, PCMT1, CHRNB3, MSH4, GDF1, SRD5A2, CHRNA4, CHRNA2, INS, UCP1, SCARB1, SMAD1, RETN, TGFB2, SRD5A1, CHFR, NOBOX, IGFBP4, IGFBP2, LEPR, NLRP5, APOE, MC4R, UGT2B4,
CYP1B1, GHRL, PPARG, SSTR2, HBE1, CHRNA10, ESR2, NAT2, TAX1BP1, DRD2, AIRE, CGB5, TM7SF3, TGFBR3, PROKR2, GDF9, LEFTY1, ANKK1, EIF2B2, LHB, GABRB2, ADIPOQ, DRD1, GRK3, CHRNE,
SSTR5, AKR1C3, HIVEP1, CYP2C9, GABBR2, SLC2A6, CHRNG, MC2R, CHRNB2, ACVR1, MAPK14, TGFB1, CCK, VDR, OPRK1, PROK2, B3GNT5, ADAMTS13, NFKB2, CYP3A4, DMC1, NOG, BMP5, FGFR1, FMR1,
CCR3
